# prephenate dehydratase activity

Organism: Arabidopsis thaliana
Source: Gene Ontology annotations
Aspect: molecular function
Evidence codes: EXP inferred from experiment; IBA biological aspect of ancestor; IDA direct assay; IEA electronic annotation

Catalysis of the reaction: prephenate = phenylpyruvate + H2O + CO2.

Genes annotated directly (6):
- ADT2 (arogenate dehydratase 2): enables, IDA PMID:17726025; IEA; IBA
- ADT6 (arogenate dehydratase 6): enables, EXP PMID:17726025; IEA; IBA
- ADT5 (arogenate dehydratase 5): enables, IEA; IBA
- ADT4 (arogenate dehydratase 4): enables, IEA; IBA
- PD1 (prephenate dehydratase 1): enables, IEA; IBA
- ADT1 (arogenate dehydratase 1): enables, EXP PMID:17726025; IEA; IBA

Identifier: GO:0004664
Parent terms: is a hydro-lyase activity
